Disease: Charcot-Marie-Tooth disease type 2B2
Species: Rattus norvegicus
Database: Rat Genome Database disease ontology annotations
Description: A Charcot-Marie-Tooth disease type 2 that has material basis in homozygous mutation in the MED25 gene.
Identifier: DOID:0110179
Synonyms: ARCMT2B; AR-CMT2B2; Autosomal recessive axonal CMT4C3; Charcot-Marie-Tooth disease, axonal, autosomal recessive, B2; CHARCOT-MARIE-TOOTH DISEASE, AXONAL, AUTOSOMAL RECESSIVE, TYPE 2B2; Charcot-Marie-Tooth Disease, Axonal, Autosomal Recessive, Type B2
Parent terms: is a Charcot-Marie-Tooth disease type 2; is a autosomal recessive disease
Evidence codes: ISO sequence orthology

Genes annotated directly (2):
- Med25 (mediator complex subunit 25): ISO from CTD; ISO from ClinVar PMID:17576681
- Pnkp (polynucleotide kinase 3'-phosphatase): ISO from CTD; ISO from OMIM; ISO from ClinVar PMID:15749016
